Set: SIN3A_Panc1_hg19_1 (part 4 of 4)
Species: Homo sapiens
Database: Harmonizome dataset ENCODE Transcription Factor Binding Site Profiles
Set type: transcription factor binding site profile
Association: gene-transcription factor binding site profile associations by binding of transcription factor near transcription start site of gene in cell line
Measurement: transcription factor DNA-binding by ChIP-seq

Genes, continued:
SLC25A27, SLC25A28, SLC25A29, SLC25A3, SLC25A30, SLC25A32, SLC25A33, SLC25A35, SLC25A36, SLC25A38, SLC25A39, SLC25A4, SLC25A40, SLC25A42, SLC25A43, SLC25A44, SLC25A45, SLC25A46, SLC25A5, SLC25A5-AS1, SLC25A51, SLC25A53, SLC25A6, SLC26A11, SLC26A2,
SLC26A6, SLC27A1, SLC27A3, SLC27A4, SLC29A1, SLC29A2, SLC29A3, SLC2A1, SLC2A11, SLC2A13, SLC2A4, SLC2A4RG, SLC2A6, SLC2A8, SLC30A1, SLC30A3, SLC30A4, SLC30A5, SLC30A6, SLC30A7, SLC30A9, SLC31A1, SLC31A2, SLC33A1, SLC33A2,
SLC35A1, SLC35A2, SLC35A3, SLC35A4, SLC35A5, SLC35B1, SLC35B2, SLC35B3, SLC35B4, SLC35C1, SLC35D1, SLC35D2, SLC35D4, SLC35E1, SLC35E2A, SLC35E2B, SLC35E3, SLC35E4, SLC35F2, SLC35F3, SLC35F5, SLC35F6, SLC35G1, SLC35G2, SLC35H1,
SLC36A1, SLC36A4, SLC37A2, SLC37A3, SLC37A4, SLC38A1, SLC38A10, SLC38A12, SLC38A2, SLC38A6, SLC38A7, SLC38A9, SLC39A1, SLC39A10, SLC39A11, SLC39A13, SLC39A14, SLC39A3, SLC39A6, SLC39A8, SLC39A9, SLC3A2, SLC41A1, SLC43A2, SLC44A1,
SLC45A3, SLC45A4, SLC46A1, SLC46A3, SLC48A1, SLC49A4, SLC4A11, SLC4A1AP, SLC4A2, SLC4A8, SLC50A1, SLC52A2, SLC5A3, SLC5A6, SLC60A2, SLC61A1, SLC66A1, SLC66A2, SLC66A3, SLC67A1-AS, SLC67A2, SLC68A1, SLC6A6, SLC6A8, SLC6A9,
SLC71A1, SLC71A2, SLC75A1, SLC7A1, SLC7A5, SLC7A5P1, SLC7A5P2, SLC7A6, SLC7A6OS, SLC8B1, SLC9A1, SLC9A3-OT1, SLC9A6, SLC9A7, SLC9A8, SLC9B1, SLC9B2, SLC9D1, SLCO3A1, SLCO4A1, SLF1, SLF2, SLFN11, SLFN13, SLFN5,
SLIRP, SLIT3, SLITRK5, SLK, SLMAP, SLMO2-ATP5E, SLTM, SLU7, SLX4, SLX4IP, SLX9, SMAD1, SMAD2, SMAD3, SMAD4, SMAD5, SMAD5-AS1, SMAD6, SMAD7, SMAP1, SMAP2, SMARCA1, SMARCA2, SMARCA4, SMARCA5,
SMARCAD1, SMARCB1, SMARCC1, SMARCC2, SMARCD1, SMARCD2, SMARCE1, SMC1A, SMC1B, SMC2, SMC3, SMC4, SMC5, SMC6, SMCHD1, SMCO4, SMCR8, SMDT1, SMG1, SMG5, SMG6, SMG7, SMG7-AS1, SMG9, SMIM12,
SMIM13, SMIM14, SMIM15, SMIM26, SMIM29, SMIM3, SMIM5, SMIM7, SMIM8, SMNDC1, SMOX, SMPD1, SMPD2, SMPD3, SMPD4, SMPDL3A, SMS, SMTN, SMU1, SMURF1, SMURF2, SMYD2, SMYD3, SMYD4, SMYD5,
SNAI1, SNAP23, SNAP25, SNAP29, SNAP47, SNAPC1, SNAPC2, SNAPC3, SNAPC4, SNAPC5, SNAPIN, SND1, SNF8, SNHG1, SNHG10, SNHG11, SNHG12, SNHG15, SNHG20, SNHG28, SNHG29, SNHG3, SNHG32, SNHG4, SNHG5,
SNHG6, SNHG7, SNHG8, SNHG9, SNIP1, SNORA10, SNORA13, SNORA14B, SNORA16A, SNORA17A, SNORA17B, SNORA21, SNORA24, SNORA26, SNORA3A, SNORA44, SNORA48, SNORA50C, SNORA52, SNORA57, SNORA6, SNORA61, SNORA64, SNORA67, SNORA70,
SNORA71D, SNORA71E, SNORA78, SNORA80B, SNORA84, SNORA9, SNORD101, SNORD104, SNORD105, SNORD110, SNORD12B, SNORD12C, SNORD15A, SNORD18A, SNORD1C, SNORD2, SNORD22, SNORD24, SNORD25, SNORD26, SNORD27, SNORD28, SNORD29, SNORD31, SNORD35A,
SNORD35B, SNORD36B, SNORD37, SNORD42B, SNORD43, SNORD45A, SNORD45C, SNORD46, SNORD48, SNORD49A, SNORD49B, SNORD50A, SNORD50B, SNORD54, SNORD55, SNORD57, SNORD58A, SNORD58B, SNORD59A, SNORD60, SNORD61, SNORD68, SNORD74, SNORD75, SNORD76,
SNORD77, SNORD83B, SNORD87, SNORD95, SNORD96A, SNORD99, SNPH, SNRK, SNRNP200, SNRNP25, SNRNP27, SNRNP35, SNRNP40, SNRNP48, SNRNP70, SNRPA, SNRPA1, SNRPB, SNRPB2, SNRPC, SNRPD1, SNRPD2, SNRPD3, SNRPE, SNRPF,
SNRPG, SNTA1, SNTB2, SNU13, SNUPN, SNX1, SNX10, SNX11, SNX13, SNX14, SNX15, SNX16, SNX17, SNX18, SNX19, SNX2, SNX21, SNX22, SNX24, SNX25, SNX27, SNX29, SNX3, SNX30, SNX33,
SNX4, SNX5, SNX6, SNX7, SNX8, SNX9, SOAT1, SOBP, SOCS1, SOCS2, SOCS3, SOCS4, SOCS5, SOCS6, SOCS7, SOD1, SOD2, SON, SORBS1, SORL1, SORT1, SOS1, SOS2, SOWAHC, SOWAHD,
SOX12, SOX13, SOX18, SOX21, SOX4, SOX8, SOX9, SP1, SP110, SP2, SP3, SP4, SPA17, SPACA5, SPACA9, SPAG1, SPAG16, SPAG4, SPAG5, SPAG5-AS1, SPAG7, SPAG8, SPAG9, SPART-AS1, SPAST,
SPATA13, SPATA17, SPATA18, SPATA2, SPATA20, SPATA2L, SPATA32, SPATA33, SPATA4, SPATA6, SPATA7, SPATS2, SPATS2L, SPC24, SPC25, SPCS1, SPCS2, SPCS3, SPDL1, SPECC1, SPECC1L, SPEF1, SPEN, SPEN-AS1, SPG11,
SPG21, SPG7, SPHK1, SPHK2, SPICE1, SPIDR, SPIN1, SPIN2B, SPIN3, SPIN4, SPINDOC, SPINT2, SPIRE1, SPIRE2, SPNS1, SPOP, SPOPL, SPOUT1, SPPL2A, SPPL2B, SPPL3, SPR, SPRED1, SPRED2, SPRING1,
SPRTN, SPRY1, SPRY2, SPRY3, SPRY4, SPRYD3, SPRYD4, SPRYD7, SPSB1, SPSB2, SPSB3, SPTAN1, SPTBN1, SPTBN4, SPTLC1, SPTLC2, SPTSSA, SPTY2D1, SQLE, SQOR, SQSTM1, SRA1, SRBD1, SRCAP, SRCIN1,
SRD5A1, SRD5A3, SREBF1, SREBF2, SREK1, SRF, SRFBP1, SRGAP1, SRM, SRP14, SRP19, SRP54, SRP68, SRP72, SRP9, SRPK1, SRPK2, SRPRA, SRR, SRRD, SRRM1, SRRM2, SRRM3, SRRT, SRSF1,
SRSF10, SRSF11, SRSF2, SRSF3, SRSF4, SRSF5, SRSF6, SRSF7, SRSF8, SRSF9, SRXN1, SS18, SS18L1, SS18L2, SSB, SSBP1, SSBP2, SSBP3, SSBP4, SSH1, SSH2, SSH3, SSNA1, SSPN, SSR1,
SSR2, SSR3, SSR4, SSR4P1, SSRP1, SST, SSU72, SSX2IP, ST13, ST20, ST20-AS1, ST20-MTHFS, ST3GAL1, ST3GAL2, ST3GAL3, ST3GAL4, ST3GAL5, ST6GAL1, ST6GALNAC2, ST6GALNAC6, ST7, ST7-AS1, ST7-OT4, ST7L, STAC,
STAG1, STAG2, STAG3L4, STAM, STAM2, STAMBP, STAMBPL1, STARD10, STARD3, STARD3NL, STARD4, STARD7, STARD9, STAT1, STAT2, STAT3, STAT5B, STAT6, STAU1, STAU2, STBD1, STC2, STEAP1, STEAP1B, STEAP3,
STEEP1, STIL, STIM1, STIM2, STIMATE, STIMATE-MUSTN1, STIP1, STK10, STK11, STK11IP, STK16, STK17A, STK17B, STK24, STK25, STK26, STK3, STK32B, STK32C, STK33, STK35, STK36, STK38, STK38L, STK39,
STK4, STK40, STKLD1, STMN1, STMN3, STMP1, STN1, STOM, STOML1, STOML2, STOX1, STOX2, STPG1, STRA13, STRADA, STRADB, STRAP, STRIP1, STRIP2, STRN, STRN3, STRN4, STT3A, STT3B, STUB1,
STX10, STX11, STX12, STX16, STX16-NPEPL1, STX18, STX1A, STX2, STX3, STX4, STX5, STX6, STX7, STX8, STXBP1, STXBP2, STXBP3, STXBP4, STXBP5, STXBP5L, STYX, STYXL1, SUB1, SUCLA2, SUCLG1,
SUCO, SUDS3, SUFU, SUGCT, SUGP1, SUGP2, SUGT1, SUGT1P1, SUMF1, SUMF2, SUMO1, SUMO2, SUMO3, SUN1, SUN2, SUOX, SUPT16H, SUPT20H, SUPT3H, SUPT4H1, SUPT5H, SUPT6H, SUPT7L, SUPV3L1, SURF1,
SURF2, SURF4, SURF6, SUSD5, SUSD6, SUV39H1, SUV39H2, SUZ12, SUZ12P1, SVBP, SVIL, SWAP70, SWI5, SWT1, SYAP1, SYCE2, SYCE3, SYCP2, SYCP2L, SYDE2, SYF2, SYN1, SYNC, SYNCRIP, SYNE2,
SYNE4, SYNGAP1, SYNGR2, SYNJ1, SYNJ2, SYNM, SYNRG, SYP, SYPL1, SYPL2, SYS1, SYS1-DBNDD2, SYT17, SYT5, SYT9, SYTL2, SYVN1, SZRD1, SZT2, TAB1, TAB2, TAB3, TACC3, TACO1, TADA1,
TADA2A, TADA2B, TADA3, TAF1, TAF10, TAF11, TAF12, TAF13, TAF15, TAF1A, TAF1B, TAF1C, TAF1D, TAF2, TAF3, TAF4, TAF4B, TAF5, TAF5L, TAF6, TAF6L, TAF8, TAF9, TAF9B, TAFAZZIN,
TAGLN2, TALDO1, TAMM41, TANC1, TANGO2, TANGO6, TAOK1, TAOK2, TAOK3, TAPT1, TARBP1, TARBP2, TARDBP, TARS1, TARS2, TARS3, TAS1R1, TASOR2, TASP1, TATDN1, TATDN2, TATDN3, TAX1BP1, TAX1BP3, TBC1D10A,
TBC1D10B, TBC1D12, TBC1D13, TBC1D14, TBC1D15, TBC1D16, TBC1D17, TBC1D19, TBC1D2, TBC1D20, TBC1D22A, TBC1D22B, TBC1D23, TBC1D24, TBC1D25, TBC1D2B, TBC1D31, TBC1D32, TBC1D5, TBC1D7, TBC1D8, TBC1D8B, TBC1D9, TBC1D9B, TBCA,
TBCB, TBCC, TBCCD1, TBCD, TBCE, TBCEL, TBCK, TBK1, TBKBP1, TBL1XR1, TBL2, TBL3, TBP, TBPL1, TBX1, TBX2, TBX21, TBX3, TBXA2R, TBXAS1, TCAF1, TCAIM, TCEA1, TCEAL1, TCEAL4,
TCEANC, TCEANC2, TCERG1, TCF12, TCF25, TCF3, TCF7, TCF7L1, TCF7L2, TCFL5, TCHP, TCIRG1, TCOF1, TCP1, TCP11L1, TCP11L2, TCTA, TCTN1, TCTN2, TCTN3, TDG, TDP1, TDP2, TDRD3, TDRD7,
TDRKH, TEAD1, TEAD2, TEAD3, TEAD4, TECPR1, TECPR2, TECR, TEDC1, TEDC2, TEFM, TELO2, TEN1, TEN1-CDK3, TENT2, TENT4A, TENT4B, TENT5B, TENT5C, TEP1, TEPSIN, TERC, TERF1, TERF2, TERF2IP,
TERT, TES, TESK1, TESK2, TESMIN, TEX10, TEX2, TEX261, TEX264, TEX30, TEX9, TFAM, TFAP2A, TFAP2C, TFAP2E, TFAP4, TFB1M, TFB2M, TFCP2, TFDP2, TFE3, TFEB, TFG, TFIP11, TFPT,
TFRC, TGDS, TGFB1, TGFB2, TGFBI, TGFBR1, TGFBR2, TGFBRAP1, TGIF2, TGIF2-RAB5IF, TGOLN2, TGS1, THADA, THAP1, THAP10, THAP11, THAP12, THAP2, THAP3, THAP4, THAP5, THAP6, THAP7, THAP7-AS1, THAP8,
THAP9, THBS3, THEM4, THEM6, THG1L, THNSL1, THOC1, THOC2, THOC3, THOC5, THOC6, THOC7, THOP1, THRA, THRAP3, THSD1P1, THSD7A, THUMPD1, THUMPD2, THYN1, TIA1, TIAL1, TICAM1, TICRR, TIGAR,
TIGD1, TIGD2, TIGD3, TIGD4, TIGD5, TIGD6, TIGD7, TIMCC, TIMELESS, TIMM10, TIMM10B, TIMM13, TIMM17A, TIMM17B, TIMM21, TIMM22, TIMM29, TIMM44, TIMM50, TIMM8A, TIMM8B, TIMM9, TIMMDC1, TINF2, TIPARP,
TIPARP-AS1, TIPIN, TIPRL, TIRAP, TJAP1, TJP1, TJP2, TK1, TK2, TKFC, TKT, TLCD1, TLCD2, TLCD3A, TLCD5, TLE1, TLE3, TLE4, TLE5, TLE6, TLK2, TLL2, TLN1, TLNRD1, TM2D1,
TM2D3, TM4SF1, TM7SF2, TM7SF3, TM9SF1, TM9SF2, TM9SF3, TM9SF4, TMA16, TMA7, TMBIM1, TMBIM4, TMBIM6, TMC7, TMCC1, TMCC2, TMCO1, TMCO6, TMED1, TMED10, TMED2, TMED3, TMED4, TMED5, TMED7,
TMED7-TICAM2, TMED8, TMED9, TMEM101, TMEM102, TMEM105, TMEM106A, TMEM106B, TMEM106C, TMEM107, TMEM109, TMEM11, TMEM115, TMEM116, TMEM117, TMEM120A, TMEM120B, TMEM121, TMEM121B, TMEM123, TMEM126A, TMEM126B, TMEM127, TMEM128, TMEM129,
TMEM131, TMEM131L, TMEM132A, TMEM134, TMEM135, TMEM138, TMEM147, TMEM14A, TMEM14B, TMEM14C, TMEM150A, TMEM151A, TMEM158, TMEM160, TMEM161B, TMEM164, TMEM165, TMEM167A, TMEM167B, TMEM169, TMEM17, TMEM170A, TMEM170B, TMEM175, TMEM177,
TMEM179, TMEM179B, TMEM18, TMEM181, TMEM183A, TMEM183BP, TMEM184B, TMEM184C, TMEM185A, TMEM185B, TMEM186, TMEM187, TMEM192, TMEM198, TMEM198B, TMEM201, TMEM203, TMEM205, TMEM208, TMEM209, TMEM214, TMEM216, TMEM217, TMEM219, TMEM220,
TMEM222, TMEM223, TMEM229A, TMEM230, TMEM231, TMEM234, TMEM237, TMEM238, TMEM242, TMEM243, TMEM245, TMEM248, TMEM25, TMEM250, TMEM256, TMEM256-PLSCR3, TMEM258, TMEM259, TMEM26, TMEM260, TMEM263, TMEM267, TMEM268, TMEM35B, TMEM38A,
TMEM38B, TMEM39A, TMEM39B, TMEM41A, TMEM41B, TMEM42, TMEM43, TMEM44, TMEM45A, TMEM50A, TMEM50B, TMEM51, TMEM51-AS1, TMEM53, TMEM54, TMEM59, TMEM60, TMEM62, TMEM63A, TMEM63B, TMEM64, TMEM65, TMEM67, TMEM68, TMEM69,
TMEM70, TMEM72-AS1, TMEM79, TMEM80, TMEM86A, TMEM87A, TMEM87B, TMEM8B, TMEM92, TMEM94, TMEM97, TMEM9B, TMF1, TMLHE, TMOD1, TMOD2, TMOD3, TMPO, TMPPE, TMPRSS2, TMSB10, TMSB4X, TMTC2, TMTC3, TMTC4,
TMUB1, TMUB2, TMX1, TMX2, TMX2-CTNND1, TMX3, TMX4, TNFAIP1, TNFAIP2, TNFAIP3, TNFAIP8, TNFRSF10D, TNFRSF11A, TNFRSF12A, TNFRSF1A, TNFRSF1B, TNFRSF21, TNIP2, TNK2, TNKS, TNKS2, TNNC1, TNPO1, TNPO2, TNPO3,
TNRC18, TNRC6A, TNRC6B, TNS2, TNS3, TOB1, TOB2, TOE1, TOGARAM1, TOLLIP, TOM1, TOM1L1, TOM1L2, TOMM20, TOMM20L, TOMM22, TOMM34, TOMM40, TOMM40L, TOMM5, TOMM6, TOMM7, TOMM70, TONSL, TOP1,
TOP1MT, TOP2A, TOP2B, TOP3A, TOP3B, TOP6BL, TOPBP1, TOPORS, TOR1A, TOR1AIP1, TOR1AIP2, TOR1B, TOR2A, TOR3A, TOR4A, TOX2, TOX4, TP53, TP53BP1, TP53BP2, TP53I11, TP53I13, TP53I3, TP53INP1, TP53INP2,
TP53RK, TP53TG1, TP73, TPBG, TPCN1, TPCN2, TPD52, TPD52L2, TPGS1, TPGS2, TPI1, TPI1P2, TPK1, TPM1, TPM2, TPMT, TPP1, TPP2, TPR, TPRA1, TPRG1L, TPRKB, TPRN, TPST1, TPST2,
TPT1, TPX2, TRA2A, TRA2B, TRADD, TRAF2, TRAF3IP2, TRAF3IP2-AS1, TRAF4, TRAF5, TRAF6, TRAF7, TRAFD1, TRAIP, TRAK2, TRAM1, TRAM2, TRAP1, TRAPPC1, TRAPPC10, TRAPPC11, TRAPPC12, TRAPPC13, TRAPPC14, TRAPPC2,
TRAPPC2B, TRAPPC2L, TRAPPC3, TRAPPC4, TRAPPC5, TRAPPC6A, TRAPPC6B, TRAPPC8, TRAPPC9, TRERF1, TRIAP1, TRIB1, TRIB2, TRIB3, TRIM11, TRIM13, TRIM14, TRIM23, TRIM24, TRIM25, TRIM28, TRIM3, TRIM33, TRIM35, TRIM37,
TRIM4, TRIM41, TRIM44, TRIM46, TRIM47, TRIM52, TRIM56, TRIM59, TRIM6, TRIM6-TRIM34, TRIM62, TRIM65, TRIM68, TRIM7, TRIM8, TRIO, TRIP10, TRIP11, TRIP12, TRIP13, TRIP4, TRIQK, TRIR, TRIT1, TRMO,
TRMT1, TRMT10A, TRMT10B, TRMT10C, TRMT11, TRMT112, TRMT13, TRMT1L, TRMT2A, TRMT2B, TRMT44, TRMT5, TRMT6, TRMT61A, TRMT61B, TRMU, TRNAU1AP, TRNP1, TRNT1, TROAP, TRPC1, TRPC4AP, TRPM7, TRPT1, TRPV2,
TRRAP, TRUB1, TRUB2, TSACC, TSC1, TSC2, TSC22D1, TSC22D2, TSC22D4, TSEN15, TSEN2, TSEN34, TSEN54, TSFM, TSG101, TSGA10, TSHZ1, TSKU, TSLIG1, TSLIG2, TSLIG3A, TSLIG3B, TSLIG3C, TSN, TSNARE1,
TSNAX, TSNAX-DISC1, TSNAXIP1, TSPAN13, TSPAN14, TSPAN15, TSPAN17, TSPAN19, TSPAN3, TSPAN4, TSPAN5, TSPO, TSPYL1, TSPYL2, TSPYL4, TSR1, TSR2, TSR3, TSSC4, TSSK6, TST, TSTD1, TSTD2, TTBK2, TTC12,
TTC13, TTC14, TTC16, TTC17, TTC19, TTC21A, TTC21B, TTC23, TTC23L, TTC27, TTC28, TTC28-AS1, TTC3, TTC31, TTC32, TTC33, TTC38, TTC4, TTC41P, TTC5, TTC7A, TTC8, TTC9B, TTC9C, TTF1,
TTF2, TTI1, TTI2, TTK, TTLL1, TTLL11, TTLL12, TTLL13, TTLL3, TTLL4, TTLL5, TTLL6, TTLL7, TTLL9, TTPA, TTPAL, TTYH3, TUBA1A, TUBA1B, TUBA1C, TUBB2A, TUBB3, TUBB4B, TUBB6, TUBD1,
TUBE1, TUBG1, TUBGCP2, TUBGCP3, TUBGCP4, TUBGCP5, TUBGCP6, TUFM, TUFT1, TUG1, TULP3, TUSC2, TUT1, TUT4, TUT7, TVP23B, TWF1, TWF2, TWNK, TWSG1, TXLNA, TXLNG, TXN, TXNDC11, TXNDC12,
TXNDC15, TXNDC16, TXNDC17, TXNDC5, TXNDC9, TXNIP, TXNL1, TXNL4A, TXNL4B, TXNRD1, TXNRD3, TYK2, TYMP, TYMS, TYMSOS, TYRO3, TYSND1, TYW1, TYW1B, TYW2, TYW3, TYW5, U2AF1, U2AF1L4, U2AF2,
U2SURP, UACA, UAP1, UAP1L1, UBA1, UBA2, UBA52, UBA6, UBAC1, UBAC2, UBAC2-AS1, UBALD1, UBALD2, UBAP1, UBAP2, UBAP2L, UBASH3B, UBB, UBC, UBE2A, UBE2B, UBE2C, UBE2D1, UBE2D2, UBE2D3,
UBE2D4, UBE2E1, UBE2E2, UBE2E3, UBE2F, UBE2F-SCLY, UBE2G1, UBE2G2, UBE2H, UBE2I, UBE2J1, UBE2J2, UBE2K, UBE2L3, UBE2L6, UBE2M, UBE2N, UBE2O, UBE2Q1, UBE2Q2, UBE2Q2P1, UBE2R2, UBE2S, UBE2T, UBE2V1,
UBE2V2, UBE2W, UBE2Z, UBE3A, UBE3B, UBE3C, UBE3D, UBE4A, UBE4B, UBFD1, UBIAD1, UBL3, UBL4A, UBL5, UBL7, UBLCP1, UBN1, UBN2, UBOX5, UBP1, UBQLN1, UBQLN2, UBQLN4, UBR1, UBR2,
UBR3, UBR4, UBR5, UBR7, UBTD1, UBTD2, UBTF, UBXN1, UBXN2A, UBXN2B, UBXN4, UBXN6, UBXN7, UCHL3, UCHL5, UCK1, UCK2, UCKL1, UCP2, UEVLD, UFC1, UFD1, UFL1, UFM1, UFSP1,
UFSP2, UGCG, UGDH, UGGT1, UGGT2, UGP2, UHMK1, UHRF1, UHRF2, UIMC1, ULBP2, ULK1, ULK2, ULK3, ULK4, UMPS, UNC119, UNC119B, UNC13A, UNC13B, UNC45A, UNC50, UNC5C, UNC79, UNC93B1,
UNG, UNK, UNKL, UPF1, UPF2, UPF3A, UPF3B, UPP1, UPRT, UQCC1, UQCC2, UQCC3, UQCC5, UQCC6, UQCR11, UQCRB, UQCRC1, UQCRC2, UQCRFS1, UQCRH, UQCRQ, URB1, URB1-DT, URB2, URGCP,
URGCP-MRPS24, URM1, UROD, UROS, USB1, USE1, USF1, USF2, USF3, USO1, USP1, USP10, USP11, USP12, USP13, USP14, USP15, USP16, USP18, USP19, USP2, USP20, USP21, USP22, USP24,
USP25, USP27X, USP28, USP3, USP30, USP31, USP32, USP33, USP34, USP35, USP36, USP37, USP38, USP39, USP4, USP40, USP42, USP43, USP45, USP47, USP48, USP49, USP5, USP53, USP6NL,
USP7, USP8, USP9X, USPL1, UTP11, UTP14A, UTP15, UTP18, UTP20, UTP23, UTP25, UTP3, UTP4, UTP6, UTS2B, UVRAG, UVSSA, UXS1, UXT, VAC14, VAMP1, VAMP3, VAMP4, VAMP8, VANGL1,
VAPA, VAPB, VASH1, VASN, VASP, VAT1, VAV2, VAX1, VBP1, VCF1, VCF2, VCL, VCP, VCPIP1, VCPKMT, VDAC1, VDAC2, VDAC3, VEGFA, VEGFB, VEZF1, VEZT, VGF, VGLL4, VHL,
VILL, VIM, VIPAS39, VIRMA, VKORC1, VKORC1L1, VMA12, VMA21, VMA22, VMAC, VMP1, VOPP1, VPS11, VPS13A, VPS13B, VPS13C, VPS13D, VPS16, VPS18, VPS25, VPS26A, VPS26B, VPS26C, VPS28, VPS29,
VPS33A, VPS33B, VPS35, VPS35L, VPS36, VPS37A, VPS37B, VPS37C, VPS37D, VPS39, VPS41, VPS45, VPS4A, VPS4B, VPS50, VPS53, VPS54, VPS72, VPS8, VPS9D1, VRK1, VRK2, VRK3, VSIG10, VSIG10L,
VSIR, VTA1, VTI1A, VTI1B, VTN, VTRNA1-1, VTRNA1-2, VTRNA1-3, VWA1, VWA3B, VWA5B2, VWA8, VWDE, WAC, WAPL, WARS1, WASF1, WASF2, WASF3, WASH2P, WASHC2A, WASHC2C, WASHC4, WASHC5, WASL,
WBP1, WBP11, WBP1L, WBP2, WBP4, WDCP, WDFY1, WDFY2, WDFY3, WDFY3-AS2, WDHD1, WDPCP, WDR1, WDR11, WDR12, WDR13, WDR17, WDR18, WDR19, WDR20, WDR24, WDR25, WDR26, WDR27, WDR3,
WDR31, WDR33, WDR35, WDR36, WDR37, WDR4, WDR41, WDR43, WDR44, WDR45, WDR45B, WDR47, WDR48, WDR5, WDR53, WDR54, WDR55, WDR59, WDR5B, WDR6, WDR62, WDR7, WDR70, WDR73, WDR74,
WDR75, WDR76, WDR77, WDR81, WDR82, WDR83, WDR83OS, WDR87, WDR89, WDR90, WDR91, WDR93, WDSUB1, WDTC1, WEE1, WFDC3, WFS1, WHAMM, WHAMMP3, WHRN, WIPF2, WIPI1, WIPI2, WIZ, WNK1,
WNT11, WNT4, WNT7B, WNT9A, WRAP53, WRAP73, WRNIP1, WSB1, WSB2, WT1, WT1-AS, WTAP, WTIP, WWC1, WWC2, WWC2-AS2, WWC3, WWP1, WWP2, WWTR1-AS1, XAB2, XBP1, XIAP, XKR7, XKR8,
XKR9, XPA, XPC, XPNPEP1, XPNPEP3, XPO1, XPO4, XPO5, XPO6, XPO7, XPOT, XPR1, XRCC1, XRCC2, XRCC3, XRCC4, XRCC5, XRCC6, XRN1, XRN2, XRRA1, XTBD1, XXYLT1, XYLB, XYLT2,
YAE1, YAF2, YAP1, YARS1, YARS2, YBEY, YBX1, YBX2, YBX3, YDJC, YEATS2, YEATS4, YES1, YIF1A, YIF1B, YIPF1, YIPF2, YIPF3, YIPF4, YIPF5, YIPF6, YJU2B, YKT6, YLPM1, YME1L1,
YOD1, YPEL1, YPEL2, YPEL5, YRDC, YTHDC1, YTHDF1, YTHDF2, YTHDF3, YWHAB, YWHAE, YWHAG, YWHAH, YWHAH-AS1, YWHAQ, YWHAZ, YY1, YY1AP1, ZBED11, ZBED3, ZBED4, ZBED5, ZBED8, ZBED8L, ZBTB1,
ZBTB10, ZBTB11, ZBTB14, ZBTB17, ZBTB2, ZBTB20, ZBTB21, ZBTB24, ZBTB25, ZBTB26, ZBTB3, ZBTB33, ZBTB34, ZBTB35, ZBTB37, ZBTB39, ZBTB4, ZBTB40, ZBTB41, ZBTB42, ZBTB43, ZBTB44, ZBTB45, ZBTB48, ZBTB49,
ZBTB5, ZBTB6, ZBTB7A, ZBTB7B, ZBTB8A, ZC2HC1A, ZC2HC1C, ZC3H10, ZC3H12A, ZC3H12C, ZC3H13, ZC3H14, ZC3H15, ZC3H18, ZC3H3, ZC3H4, ZC3H6, ZC3H7A, ZC3H7B, ZC3H8, ZC3HAV1, ZC3HAV1L, ZC3HC1, ZCCHC10, ZCCHC14,
ZCCHC17, ZCCHC2, ZCCHC24, ZCCHC3, ZCCHC4, ZCCHC7, ZCCHC8, ZCCHC9, ZCRB1, ZCWPW1, ZDHHC1, ZDHHC12, ZDHHC14, ZDHHC16, ZDHHC17, ZDHHC18, ZDHHC2, ZDHHC20, ZDHHC21, ZDHHC23, ZDHHC24, ZDHHC3, ZDHHC4, ZDHHC5, ZDHHC6,
ZDHHC7, ZDHHC8, ZDHHC9, ZEB1, ZEB1-AS1, ZER1, ZFAND1, ZFAND2A, ZFAND2B, ZFAND3, ZFAND4, ZFAND5, ZFAND6, ZFAS1, ZFAT, ZFC3H1, ZFHX3, ZFP1, ZFP14, ZFP2, ZFP30, ZFP36L1, ZFP36L2, ZFP41, ZFP62,
ZFP64, ZFP69, ZFP69B, ZFP82, ZFP90, ZFP91, ZFP91-CNTF, ZFPL1, ZFPM1, ZFR, ZFTA, ZFTRAF1, ZFX, ZFYVE1, ZFYVE16, ZFYVE19, ZFYVE21, ZFYVE26, ZFYVE27, ZFYVE28, ZFYVE9, ZGPAT, ZGRF1, ZHX1, ZHX1-C8orf76,
ZIC2, ZIC5, ZKSCAN1, ZKSCAN2, ZKSCAN3, ZKSCAN4, ZKSCAN5, ZKSCAN8, ZMAT1, ZMAT2, ZMAT3, ZMIZ1, ZMIZ2, ZMPSTE24, ZMYM1, ZMYM2, ZMYM3, ZMYM4, ZMYM5, ZMYM6, ZMYND10, ZMYND11, ZMYND12, ZMYND19, ZNF10,
ZNF100, ZNF101, ZNF107, ZNF114, ZNF12, ZNF121, ZNF133, ZNF134, ZNF136, ZNF138, ZNF140, ZNF142, ZNF143, ZNF146, ZNF148, ZNF16, ZNF160, ZNF165, ZNF169, ZNF17, ZNF174, ZNF18, ZNF180, ZNF181, ZNF182,
ZNF184, ZNF195, ZNF197, ZNF2, ZNF20, ZNF200, ZNF202, ZNF207, ZNF211, ZNF212, ZNF213, ZNF214, ZNF215, ZNF217, ZNF219, ZNF22, ZNF22-AS1, ZNF223, ZNF224, ZNF225, ZNF229, ZNF23, ZNF230, ZNF234, ZNF235,
ZNF236, ZNF239, ZNF24, ZNF248, ZNF25, ZNF250, ZNF251, ZNF252P, ZNF252P-AS1, ZNF253, ZNF254, ZNF256, ZNF26, ZNF260, ZNF263, ZNF264, ZNF266, ZNF268, ZNF271P, ZNF273, ZNF276, ZNF277, ZNF280C, ZNF281, ZNF282,
ZNF283, ZNF292, ZNF296, ZNF3, ZNF30, ZNF302, ZNF304, ZNF317, ZNF318, ZNF319, ZNF322, ZNF324, ZNF324B, ZNF326, ZNF329, ZNF331, ZNF333, ZNF335, ZNF337, ZNF33A, ZNF33B, ZNF34, ZNF341, ZNF343, ZNF345,
ZNF346, ZNF347, ZNF35, ZNF354A, ZNF354B, ZNF362, ZNF365, ZNF367, ZNF37A, ZNF37BP, ZNF384, ZNF391, ZNF394, ZNF396, ZNF397, ZNF398, ZNF408, ZNF41, ZNF410, ZNF414, ZNF416, ZNF417, ZNF419, ZNF420, ZNF425,
ZNF428, ZNF429, ZNF43, ZNF430, ZNF431, ZNF433, ZNF436, ZNF436-AS1, ZNF438, ZNF44, ZNF440, ZNF441, ZNF442, ZNF443, ZNF444, ZNF446, ZNF449, ZNF451, ZNF460, ZNF461, ZNF462, ZNF468, ZNF473, ZNF473CR, ZNF48,
ZNF480, ZNF484, ZNF485, ZNF486, ZNF487, ZNF488, ZNF490, ZNF491, ZNF496, ZNF497, ZNF500, ZNF503, ZNF503-AS2, ZNF507, ZNF510, ZNF511, ZNF512B, ZNF513, ZNF514, ZNF517, ZNF518A, ZNF519, ZNF524, ZNF525, ZNF526,
ZNF527, ZNF528, ZNF530, ZNF543, ZNF544, ZNF546, ZNF547, ZNF548, ZNF551, ZNF552, ZNF554, ZNF555, ZNF557, ZNF562, ZNF563, ZNF564, ZNF565, ZNF566, ZNF568, ZNF569, ZNF57, ZNF570, ZNF571, ZNF573, ZNF576,
ZNF579, ZNF580, ZNF581, ZNF583, ZNF584, ZNF585A, ZNF585B, ZNF586, ZNF587, ZNF589, ZNF592, ZNF593, ZNF594, ZNF595, ZNF597, ZNF598, ZNF599, ZNF600, ZNF605, ZNF606, ZNF607, ZNF608, ZNF611, ZNF614, ZNF616,
ZNF621, ZNF622, ZNF623, ZNF624, ZNF625, ZNF625-ZNF20, ZNF627, ZNF628, ZNF629, ZNF638, ZNF639, ZNF641, ZNF644, ZNF646, ZNF652, ZNF653, ZNF655, ZNF664, ZNF664-FAM101A, ZNF665, ZNF668, ZNF669, ZNF670, ZNF670-ZNF695, ZNF672, ZNF674,
ZNF675, ZNF677, ZNF678, ZNF680, ZNF681, ZNF682, ZNF684, ZNF687, ZNF688, ZNF689, ZNF69, ZNF692, ZNF695, ZNF696, ZNF697, ZNF7, ZNF700, ZNF701, ZNF702P, ZNF706, ZNF707, ZNF708, ZNF709, ZNF71, ZNF710,
ZNF718, ZNF721, ZNF724, ZNF726, ZNF736, ZNF738, ZNF74, ZNF740, ZNF746, ZNF747, ZNF749, ZNF75A, ZNF76, ZNF761, ZNF763, ZNF764, ZNF765, ZNF766, ZNF767P, ZNF768, ZNF77, ZNF770, ZNF771, ZNF773, ZNF774,
ZNF775, ZNF776, ZNF777, ZNF778, ZNF780A, ZNF780B, ZNF783, ZNF784, ZNF786, ZNF787, ZNF788P, ZNF789, ZNF79, ZNF790, ZNF791, ZNF793, ZNF799, ZNF8, ZNF800, ZNF804A, ZNF805, ZNF808, ZNF81, ZNF813, ZNF815P,
ZNF816, ZNF816-ZNF321P, ZNF823, ZNF826P, ZNF827, ZNF829, ZNF83, ZNF830, ZNF836, ZNF837, ZNF839, ZNF84, ZNF843, ZNF844, ZNF845, ZNF846, ZNF85, ZNF850, ZNF860, ZNF862, ZNF875, ZNF878, ZNF879, ZNF90, ZNF92,
ZNF93, ZNFX1, ZNHIT1, ZNHIT2, ZNHIT3, ZNHIT6, ZNRD2, ZNRF1, ZNRF2, ZNRF2P1, ZNRF2P2, ZP3, ZPR1, ZRANB2, ZRANB3, ZSCAN12, ZSCAN16, ZSCAN2, ZSCAN21, ZSCAN22, ZSCAN25, ZSCAN26, ZSCAN29, ZSCAN30, ZSCAN32,
ZSCAN9, ZSWIM3, ZSWIM4, ZSWIM5, ZSWIM6, ZSWIM7, ZSWIM8, ZUP1, ZW10, ZWILCH, ZWINT, ZXDB, ZXDC, ZYG11B, ZYX, ZZEF1, ZZZ3
